Organism: Rattus norvegicus
Source: Gene Ontology annotations
Aspect: cellular component
Evidence codes: IBA biological aspect of ancestor; IDA direct assay; IEA electronic annotation; ISO sequence orthology; ISS sequence or structural similarity

Genes annotated directly (12):
- Spaca9 (sperm acrosome associated 9): is active in, IBA; ISO
- Magi2 (membrane associated guanylate kinase, WW and PDZ domain containing 2): located in, ISS; ISO
- Mlf1 (myeloid leukemia factor 1): is active in, IEA; ISO
- Cfap144 (cilia and flagella associated protein 144): is active in, IBA; ISO
- Cilk1 (ciliogenesis associated kinase 1): located in, ISS; ISO
- Cfap418 (cilia and flagella associated protein 418): is active in, IBA | located in, ISO
- Katnip (katanin interacting protein): is active in, IEA; ISO
- Cplane2 (ciliogenesis and planar polarity effector complex subunit 2): is active in, IEA; ISO
- Ift56 (intraflagellar transport 56): is active in, IBA
- Dnali1 (dynein, axonemal, light intermediate chain 1): is active in, IBA | located in, ISO
- Ift54 (intraflagellar transport 54): located in, ISS; ISO
- Pqbp1 (polyglutamine binding protein 1): located in, IDA PMID:23994472

Genes annotated directly: located in, IEA; ISO (10):
- Cibar1 (CBY1 interacting BAR domain containing 1)
- Dzip1 (DAZ interacting zinc finger protein 1)
- Disc1 (DISC1 scaffold protein)
- Prkar2b (protein kinase cAMP-dependent type II regulatory subunit beta)
- Cep126 (centrosomal protein 126)
- Tulp3 (TUB like protein 3)
- Ush1g (USH1 protein network component sans)
- Ift57 (intraflagellar transport 57)
- Nek8 (NIMA-related kinase 8)
- Rab8a (RAB8A, member RAS oncogene family)

Genes annotated directly: is active in, ISO (11):
Arl13b, C8h11orf97, Clcn4, Exoc2, Exoc5, Exoc7, Exoc8, Fank1, Kcnf1, Kcnj10, Kcnq1

Genes annotated directly: located in, ISO (14):
- Invs (inversin)
- Nphp1 (nephrocystin 1)
- Ift88 (intraflagellar transport 88)
- Ift38 (intraflagellar transport 38)
- Dync2i1 (dynein 2 intermediate chain 1)
- Ift52 (intraflagellar transport 52)
- Enkd1 (enkurin domain containing 1)
- Prkacb (protein kinase cAMP-activated catalytic subunit beta)
- Odad2 (outer dynein arm docking complex subunit 2)
- Ttbk2 (tau tubulin kinase 2)
- Dynlt2b (dynein light chain Tctex-type 2B)
- Prkaca (protein kinase cAMP-activated catalytic subunit alpha)
- Ift122 (intraflagellar transport 122)
- Mok (MOK protein kinase)

Genes annotated directly: is active in, IBA | located in, IEA; ISO (4):
- Cfap36 (cilia and flagella associated protein 36)
- Ift20 (intraflagellar transport 20)
- Nphp3 (nephrocystin 3)
- Nphp4 (nephrocystin 4)

GO term: ciliary base
Area of the cilium (also called flagellum) where the basal body and the axoneme are anchored to the plasma membrane. The ciliary base encompasses the distal part of the basal body, transition fibers and transition zone and is structurally and functionally very distinct from the rest of the cilium. In this area proteins are sorted and filtered before entering the cilium, and many ciliary proteins localize specifically to this area.
Identifier: GO:0097546
Synonyms: cilial base; cilium base; flagellar base; flagellum base
Parent terms: is a cellular anatomical structure; part of cilium
